COX4I1 (Homo sapiens): relations recorded in curated interaction databases

COX4I1 interacts with AAR2 (BioGRID) [PMID 28515276]; AARS2 (BioGRID) [PMID 34079125]; AASS (BioGRID) [PMID 34079125]; ACAD9 (BioGRID) [PMID 32877691, 34079125]; ACOT1 (IntAct/BioGRID) [PMID 29568061, 34079125]; ACTB (BioGRID) [PMID 31536960]; ADCK2 (BioGRID) [PMID 34079125]; AFG3L2 (IntAct/BioGRID) [PMID 29568061, 34079125]; AIFM1 (IntAct/BioGRID) [PMID 29568061, 31536960, 34079125]; ALDH2 (BioGRID) [PMID 34079125]; ALDH4A1 (BioGRID) [PMID 31536960]; ALDOA (BioGRID) [PMID 26344197]; APOO (BioGRID) [PMID 32877691]; APOOL (BioGRID) [PMID 34079125]; APP (BioGRID) [PMID 21832049]; ARID4B (IntAct/BioGRID) [PMID 29568061]; ATAD3A (BioGRID) [PMID 34079125]; ATAD3B (IntAct/BioGRID) [PMID 29568061, 34079125]; ATN1 (IntAct) [PMID 32814053]; ATP5F1B (BioGRID) [PMID 31536960]; ATP5F1C (IntAct/BioGRID) [PMID 29568061, 31536960]; ATP5F1D (BioGRID) [PMID 26344197]; ATP5PD (BioGRID) [PMID 31536960]; ATP5PO (BioGRID) [PMID 26344197]; ATP6V1A (BioGRID) [PMID 26344197].
COX4I1 interacts with ATP6V1E1 (BioGRID) [PMID 26344197]; ATRX (IntAct/BioGRID) [PMID 30021884]; ATXN1 (IntAct) [PMID 32814053]; AUH (BioGRID) [PMID 32877691]; BCAP29 (BioGRID) [PMID 26344197]; BCAP31 (BioGRID) [PMID 26344197, 31536960]; BCKDHA (BioGRID) [PMID 31536960]; BET1 (BioGRID) [PMID 33961781]; BIRC3 (BioGRID) [PMID 30948266]; C1QBP (BioGRID) [PMID 32877691]; C1orf52 (IntAct/BioGRID) [PMID 30021884]; CALR (BioGRID) [PMID 31536960, 34079125]; CALU (IntAct/BioGRID) [PMID 29568061]; CANX (BioGRID) [PMID 31536960]; CAPZB (BioGRID) [PMID 35271311]; CCDC90B (BioGRID) [PMID 32877691]; CDCA3 (IntAct/BioGRID) [PMID 29568061, 34079125]; CHCHD3 (IntAct/BioGRID) [PMID 29568061, 34079125]; CHCHD6 (BioGRID) [PMID 34079125]; CISD1 (BioGRID) [PMID 26344197]; CISD2 (BioGRID) [PMID 26344197]; CKAP4 (IntAct/BioGRID) [PMID 29568061, 34079125]; CKMT1A (BioGRID) [PMID 34079125]; CKMT1B (BioGRID) [PMID 34079125]; CLIC4 (BioGRID) [PMID 31536960].
COX4I1 interacts with CLPB (IntAct/BioGRID) [PMID 29568061, 34079125]; CLPP (BioGRID) [PMID 31056398, 32628020, 34079125]; CLPX (IntAct/BioGRID) [PMID 29568061, 34079125]; CNR2 (IntAct/BioGRID) [PMID 31616248]; COA3 (IntAct/BioGRID) [PMID 23260140, 23362268, 25959673]; COA6 (IntAct/BioGRID) [PMID 29568061]; COA7 (IntAct/BioGRID) [PMID 29568061, 31536960, 34079125]; COPE (IntAct/BioGRID) [PMID 29568061]; CORO1A (IntAct/BioGRID) [PMID 28514442]; CORO1C (BioGRID) [PMID 31536960]; COX14 (IntAct/BioGRID) [PMID 29568061]; COX15 (IntAct/BioGRID) [PMID 29568061, 32877691, 34079125]; COX5A (IntAct/BioGRID/HPRD) [PMID 14607829, 19688755, 23260140, 26344197, 28514442, 29568061 and 3 more]; COX5B (IntAct/BioGRID) [PMID 19688755, 29568061, 33961781, 34079125]; COX6A1 (BioGRID) [PMID 33961781]; COX6A2 (IntAct) [PMID 23260140]; COX6B1 (IntAct/BioGRID) [PMID 19688755, 23260140, 29568061, 33961781, 34079125]; COX6C (IntAct/BioGRID) [PMID 19688755, 23260140, 29568061, 31536960, 33961781, 34079125]; COX7A1 (BioGRID) [PMID 33961781]; COX7A2 (IntAct/BioGRID) [PMID 19688755, 23260140, 29568061, 33961781]; COX7A2L (BioGRID) [PMID 31536960, 33961781, 34079125]; COX7B (IntAct/BioGRID) [PMID 23260140, 30021884, 31536960]; COX7B2 (BioGRID) [PMID 33961781]; COX7C (IntAct/BioGRID) [PMID 19688755, 31536960, 33961781]; COX8A (BioGRID) [PMID 31536960, 34079125].
COX4I1 interacts with CPOX (IntAct/BioGRID) [PMID 29568061, 34079125]; CRAT (BioGRID) [PMID 33961781]; CRYAA (IntAct) [PMID 32814053]; CS (BioGRID) [PMID 32877691]; CST1 (BioGRID) [PMID 36369321]; CTNNB1 (BioGRID) [PMID 31536960]; CUL3 (BioGRID) [PMID 35563538]; CYBA (BioGRID) [PMID 31536960]; CYC1 (BioGRID) [PMID 31536960]; DAP3 (BioGRID) [PMID 34079125]; DBT (IntAct/BioGRID) [PMID 26186194, 28514442, 33961781]; DDOST (BioGRID) [PMID 26344197]; DEGS1 (BioGRID) [PMID 33961781]; DIABLO (IntAct/BioGRID) [PMID 21274005, 32877691]; DLAT (BioGRID) [PMID 34079125]; DLST (IntAct/BioGRID) [PMID 29568061, 34079125]; DNAJA3 (BioGRID) [PMID 33957083, 34079125]; DNAJC10 (BioGRID) [PMID 34079125]; DNAJC11 (IntAct/BioGRID) [PMID 29568061, 34079125]; DNAJC15 (BioGRID) [PMID 33957083]; DNAJC28 (BioGRID) [PMID 33957083]; DNAJC30 (BioGRID) [PMID 33957083]; DNAJC4 (BioGRID) [PMID 33957083]; DUSP1 (BioGRID) [PMID 27432908]; DUSP19 (BioGRID) [PMID 27432908].
COX4I1 interacts with DUSP21 (BioGRID) [PMID 27432908]; DUSP6 (BioGRID) [PMID 27432908]; DYNC1H1 (IntAct) [PMID 32814053]; EARS2 (BioGRID) [PMID 34079125]; ECHS1 (BioGRID) [PMID 26186194, 34079125]; ECSIT (BioGRID) [PMID 34079125]; ELAC2 (BioGRID) [PMID 34079125]; ELP2 (IntAct/BioGRID) [PMID 30021884]; EMC1 (BioGRID) [PMID 27342126, 34079125]; EMC2 (BioGRID) [PMID 27342126]; EMC4 (BioGRID) [PMID 27342126]; ENDOG (IntAct/BioGRID) [PMID 29568061]; ERAL1 (BioGRID) [PMID 34079125]; ESR1 (IntAct/BioGRID) [PMID 31527615]; ESR2 (BioGRID) [PMID 29509190]; ESYT2 (BioGRID) [PMID 34079125]; ETFA (IntAct/BioGRID) [PMID 29568061, 34079125]; ETFB (IntAct/BioGRID) [PMID 29568061, 34079125]; EXD2 (BioGRID) [PMID 32877691]; FAF2 (IntAct/BioGRID) [PMID 22119785]; FAM136A (IntAct/BioGRID) [PMID 29568061]; FANCD2 (BioGRID) [PMID 31180492]; FASTKD5 (BioGRID) [PMID 32877691, 34079125]; FFAR1 (BioGRID) [PMID 33961781]; FGFR3 (IntAct) [PMID 32814053].
COX4I1 interacts with FHIP1A (IntAct) [PMID 34882091]; FMC1 (IntAct/BioGRID) [PMID 26186194, 28514442]; FXN (BioGRID) [PMID 31536960]; G3BP1 (IntAct) [PMID 34901782]; GANAB (BioGRID) [PMID 34079125]; GATD3 (BioGRID) [PMID 31536960, 32877691]; GFER (BioGRID) [PMID 34079125]; GFM1 (BioGRID) [PMID 32877691, 34079125]; GLDC (BioGRID) [PMID 26186194]; GLRX5 (BioGRID) [PMID 31536960]; GLS (IntAct/BioGRID) [PMID 29568061, 34079125]; GLUD1 (BioGRID) [PMID 34079125]; GNB1 (BioGRID) [PMID 26344197]; GOLT1B (IntAct/BioGRID) [PMID 26496610]; GPAA1 (BioGRID) [PMID 33961781]; GPD2 (BioGRID) [PMID 34079125]; GRAMD1A (BioGRID) [PMID 34079125]; GSTP1 (BioGRID) [PMID 31536960]; GTPBP3 (BioGRID) [PMID 34079125]; H2AX (BioGRID) [PMID 34079125]; HADH (BioGRID) [PMID 31536960]; HADHA (IntAct/BioGRID) [PMID 29568061, 31536960, 34079125]; HADHB (BioGRID) [PMID 31536960]; HAGH (IntAct/BioGRID) [PMID 29568061]; HAX1 (IntAct/BioGRID) [PMID 29568061, 34079125].
COX4I1 interacts with HCCS (IntAct/BioGRID) [PMID 29568061, 34079125]; HINT2 (BioGRID) [PMID 32877691]; HSCB (BioGRID) [PMID 33957083]; HSD17B10 (BioGRID) [PMID 34079125]; HSP90B1 (BioGRID) [PMID 31536960, 34079125]; HSPA5 (BioGRID) [PMID 31536960]; HSPD1 (IntAct/BioGRID) [PMID 21274005, 29568061]; HTRA2 (IntAct/BioGRID) [PMID 31617661]; HTT (IntAct) [PMID 32814053]; HYOU1 (IntAct/BioGRID) [PMID 29568061, 34079125]; IARS2 (IntAct/BioGRID) [PMID 29568061, 34079125]; IBA57 (BioGRID) [PMID 34079125]; IKBKE (IntAct) [PMID 17353931]; IMMP1L (IntAct/BioGRID) [PMID 31617661]; IMMP2L (IntAct/BioGRID) [PMID 31617661]; IMMT (IntAct/BioGRID) [PMID 29568061, 34079125]; ISCA2 (BioGRID) [PMID 31536960]; JAK3 (IntAct/BioGRID) [PMID 26496610]; KARS1 (IntAct/BioGRID) [PMID 29568061]; KIF14 (BioGRID) [PMID 31586073]; KLF11 (IntAct) [PMID 32814053]; KLF16 (IntAct/BioGRID) [PMID 35140242]; KLF8 (IntAct/BioGRID) [PMID 35140242]; KLK6 (IntAct) [PMID 32814053]; LACTB (IntAct/BioGRID) [PMID 29568061, 31617661, 34079125].
COX4I1 interacts with LACTB2 (BioGRID) [PMID 31536960]; LAP3 (BioGRID) [PMID 31536960]; LARS2 (BioGRID) [PMID 34079125]; LETM1 (BioGRID) [PMID 34079125]; LMAN1 (IntAct/BioGRID) [PMID 29568061]; LONP1 (BioGRID) [PMID 32877691]; LRPAP1 (BioGRID) [PMID 34079125]; LRPPRC (BioGRID) [PMID 32877691, 34079125]; MAGT1 (BioGRID) [PMID 26344197]; MAIP1 (BioGRID) [PMID 34079125]; MAPT (IntAct) [PMID 35063084]; MARCKS (BioGRID) [PMID 34079125]; MAX (BIND) [PMID 12808131]; MBOAT7 (BioGRID) [PMID 33961781]; MCL1 (IntAct) [PMID 19683529]; MCU (BioGRID) [PMID 32877691]; MCUB (BioGRID) [PMID 32877691]; MCUR1 (BioGRID) [PMID 32877691]; MDH2 (BioGRID) [PMID 32877691, 34079125]; ME2 (BioGRID) [PMID 34079125]; MESD (IntAct/BioGRID) [PMID 29568061]; METTL17 (BioGRID) [PMID 32877691]; MGST3 (IntAct/BioGRID) [PMID 29568061, 31536960]; MICOS10 (BioGRID) [PMID 31536960]; MICU1 (BioGRID) [PMID 34079125].
COX4I1 interacts with MICU2 (BioGRID) [PMID 34079125]; MIX23 (IntAct/BioGRID) [PMID 29568061, 34079125]; MMGT1 (IntAct/BioGRID) [PMID 26496610, 27342126]; MRM1 (BioGRID) [PMID 29568061]; MRPL21 (BioGRID) [PMID 34079125]; MRPL37 (BioGRID) [PMID 34079125]; MRPL41 (BioGRID) [PMID 34079125]; MRPL43 (BioGRID) [PMID 34079125]; MRPL44 (BioGRID) [PMID 34079125]; MRPL58 (IntAct/BioGRID) [PMID 20186120, 32877691]; MRPS18B (BioGRID) [PMID 34079125]; MRPS2 (BioGRID) [PMID 34079125]; MRPS22 (BioGRID) [PMID 34079125]; MRPS26 (BioGRID) [PMID 34079125]; MRPS27 (BioGRID) [PMID 34079125]; MRPS28 (BioGRID) [PMID 34079125]; MRPS31 (BioGRID) [PMID 34079125]; MRPS34 (BioGRID) [PMID 34079125]; MRPS35 (BioGRID) [PMID 34079125]; MRPS9 (BioGRID) [PMID 34079125]; MT-CO1 (IntAct/BioGRID/HPRD) [PMID 14607829, 22252130, 23260140, 33961781]; MT-CO2 (IntAct/BioGRID/HPRD) [PMID 14607829, 19688755, 23260140, 26344197, 29568061, 31536960 and 2 more]; MT-CO3 (IntAct/BioGRID/HPRD) [PMID 14607829, 23260140, 33961781]; MTCH2 (BioGRID) [PMID 31536960]; MTHFD1L (BioGRID) [PMID 34079125].
COX4I1 interacts with MTIF2 (BioGRID) [PMID 32877691, 34079125]; MTIF3 (BioGRID) [PMID 32877691]; MTMR11 (IntAct/BioGRID) [PMID 27880917]; MTNAP1 (BioGRID) [PMID 34079125]; MTPN (BioGRID) [PMID 31536960]; MTRES1 (BioGRID) [PMID 32877691]; MTRF1L (BioGRID) [PMID 32877691]; MTX2 (IntAct/BioGRID) [PMID 29568061, 34079125]; MYC (BIND) [PMID 12808131]; MYH10 (IntAct/BioGRID) [PMID 29568061]; MYL12A (BioGRID) [PMID 31536960]; MYO1B (IntAct/BioGRID) [PMID 29568061]; MYO1D (IntAct/BioGRID) [PMID 29568061]; NCAPD3 (IntAct) [PMID 29028794]; NCBP1 (IntAct) [PMID 32960270]; NCLN (BioGRID) [PMID 34079125]; NDUFA10 (BioGRID) [PMID 26344197]; NDUFA13 (IntAct/BioGRID) [PMID 29568061]; NDUFA2 (BioGRID) [PMID 26344197, 34079125]; NDUFA4 (IntAct/BioGRID) [PMID 23260140, 31536960]; NDUFA5 (IntAct/BioGRID) [PMID 29568061, 34079125]; NDUFA6 (BioGRID) [PMID 34079125]; NDUFA8 (IntAct/BioGRID) [PMID 29568061, 34079125]; NDUFA9 (IntAct/BioGRID) [PMID 23260140, 29568061, 31536960, 34079125]; NDUFAF2 (BioGRID) [PMID 34079125].
COX4I1 interacts with NDUFAF3 (BioGRID) [PMID 34079125]; NDUFAF4 (BioGRID) [PMID 34079125]; NDUFB1 (BioGRID) [PMID 31536960]; NDUFB10 (BioGRID) [PMID 34079125]; NDUFB11 (BioGRID) [PMID 34079125]; NDUFB3 (BioGRID) [PMID 31536960]; NDUFB7 (BioGRID) [PMID 26344197]; NDUFB8 (BioGRID) [PMID 34079125]; NDUFB9 (BioGRID) [PMID 34079125]; NDUFS1 (IntAct/BioGRID) [PMID 29568061, 31536960, 34079125]; NDUFS2 (IntAct/BioGRID) [PMID 29568061, 34079125]; NDUFS3 (IntAct/BioGRID) [PMID 29568061, 31536960, 34079125]; NDUFS4 (BioGRID) [PMID 26344197, 34079125]; NDUFS6 (IntAct/BioGRID) [PMID 29568061]; NDUFS7 (BioGRID) [PMID 31536960, 34079125]; NDUFS8 (BioGRID) [PMID 31536960, 34079125]; NDUFV1 (BioGRID) [PMID 31536960, 34079125]; NDUFV2 (BioGRID) [PMID 34079125]; NDUFV3 (BioGRID) [PMID 34079125]; NELFCD (BioGRID) [PMID 17353931]; NFS1 (BioGRID) [PMID 34079125]; NIPSNAP1 (BioGRID) [PMID 31536960]; NIPSNAP2 (BioGRID) [PMID 31536960]; NUP210 (BioGRID) [PMID 34079125]; OCIAD1 (IntAct/BioGRID) [PMID 29568061, 29937147, 32877691, 34079125].
COX4I1 interacts with OMA1 (IntAct/BioGRID) [PMID 29568061, 31617661]; ONECUT1 (BIND) [PMID 14988562]; OPA1 (IntAct/BioGRID) [PMID 29568061, 32877691, 34079125]; P2RY6 (IntAct/BioGRID) [PMID 30833792]; P4HA1 (IntAct/BioGRID) [PMID 29568061]; P4HB (BioGRID) [PMID 34079125]; PARL (IntAct/BioGRID) [PMID 31617661, 34079125]; PDHA1 (BioGRID) [PMID 31536960, 34079125]; PDHB (BioGRID) [PMID 31536960]; PDIA3 (IntAct/BioGRID) [PMID 29568061, 34079125]; PDIA4 (IntAct/BioGRID) [PMID 29568061, 34079125]; PDK1 (IntAct/BioGRID) [PMID 29568061]; PDPR (BioGRID) [PMID 34079125]; PGAM5 (BioGRID) [PMID 34079125]; PHB1 (BioGRID) [PMID 26344197, 31536960]; PHB2 (BioGRID) [PMID 26344197, 34079125]; PIGA (BioGRID) [PMID 33961781]; PIGH (BioGRID) [PMID 33961781]; PIGP (BioGRID) [PMID 33961781]; PIGS (BioGRID) [PMID 33961781]; PJA2 (BioGRID) [PMID 35918402]; PLGRKT (IntAct/BioGRID) [PMID 29568061, 34079125]; PMAIP1 (BioGRID) [PMID 32913203]; PMPCA (BioGRID) [PMID 31536960, 32877691]; PMPCB (BioGRID) [PMID 32877691].
COX4I1 interacts with PNKD (IntAct) [PMID 23260140]; POGZ (IntAct/BioGRID) [PMID 30021884]; POLG (BioGRID) [PMID 34079125]; POLRMT (BioGRID) [PMID 34079125]; PPIF (BioGRID) [PMID 34079125]; PPM1B (BioGRID) [PMID 33961781]; PPM1E (IntAct/BioGRID) [PMID 27880917]; PRC1 (BioGRID) [PMID 31586073]; PRDX6 (BioGRID) [PMID 31536960]; PREPL (BioGRID) [PMID 34079125]; PRKCSH (IntAct/BioGRID) [PMID 29568061, 34079125]; PRKCZ (IntAct/BioGRID) [PMID 32707033]; PRKD1 (IntAct/BioGRID) [PMID 31980649]; PSEN2 (IntAct) [PMID 32814053]; PTCD3 (IntAct/BioGRID) [PMID 29568061, 34079125]; PWWP2A (IntAct/BioGRID) [PMID 30021884]; PYCR1 (IntAct/BioGRID) [PMID 29568061, 34079125]; PYCR2 (IntAct/BioGRID) [PMID 29568061, 34079125]; RAB5IF (BioGRID) [PMID 31536960]; RAC1 (BioGRID) [PMID 35271311]; RALB (IntAct/BioGRID) [PMID 31980649]; RANBP9 (BioGRID) [PMID 35833506]; RBM11 (IntAct/BioGRID) [PMID 29568061]; RBM39 (BioGRID) [PMID 28302793]; RHBDD1 (BioGRID) [PMID 33961781].
COX4I1 interacts with RHOA (IntAct/BioGRID) [PMID 31980649]; RIGI (BioGRID) [PMID 32513696]; RMND1 (BioGRID) [PMID 32877691]; RNF4 (BioGRID) [PMID 29180619]; RPL10 (IntAct) [PMID 27184079]; RYBP (IntAct) [PMID 34316702]; SAMM50 (IntAct/BioGRID) [PMID 29568061, 34079125]; SARS2 (BioGRID) [PMID 34079125]; SCCPDH (BioGRID) [PMID 31536960]; SCO1 (IntAct/BioGRID) [PMID 23260140, 29568061]; SDCBP (IntAct/BioGRID) [PMID 25416956, 31515488]; SDHB (BioGRID) [PMID 26344197]; SFXN1 (IntAct/BioGRID) [PMID 29568061, 34079125]; SHMT2 (BioGRID) [PMID 34079125]; SLC15A3 (IntAct/BioGRID) [PMID 30833792]; SLC25A12 (IntAct/BioGRID) [PMID 29568061, 32877691, 34079125]; SLC25A13 (IntAct/BioGRID) [PMID 23260140, 29568061, 34079125]; SLC25A25 (BioGRID) [PMID 34079125]; SLC25A51 (BioGRID) [PMID 32877691]; SLC30A9 (BioGRID) [PMID 33961781, 34079125]; SMDT1 (BioGRID) [PMID 31536960]; SMIM12 (IntAct/BioGRID) [PMID 29568061, 34079125]; SMIM20 (BioGRID) [PMID 34079125]; SOAT1 (IntAct/BioGRID) [PMID 29128334]; SP7 (IntAct/BioGRID) [PMID 35140242].
COX4I1 interacts with SPR (BioGRID) [PMID 31536960]; SSBP1 (BioGRID) [PMID 32877691]; SSR3 (BioGRID) [PMID 26344197]; SSR4 (BioGRID) [PMID 26344197]; SUCLG2 (BioGRID) [PMID 34079125]; SURF1 (BioGRID) [PMID 32877691, 33961781]; TACO1 (BioGRID) [PMID 32877691]; TAF1 (BIND) [PMID 12808131]; TARS2 (BioGRID) [PMID 34079125]; TBCA (BioGRID) [PMID 31536960]; TBCK (IntAct/BioGRID) [PMID 30021884]; TBRG4 (BioGRID) [PMID 32877691]; TEFM (BioGRID) [PMID 32877691]; TEX101 (IntAct/BioGRID) [PMID 30097533]; TFAM (BioGRID) [PMID 31536960]; TIMM13 (IntAct/BioGRID) [PMID 29568061, 34079125]; TIMM17B (BioGRID) [PMID 34079125]; TIMM21 (IntAct) [PMID 23260140]; TIMM29 (BioGRID) [PMID 32877691]; TIMM44 (IntAct/BioGRID) [PMID 29568061, 34079125]; TIMM8A (IntAct/BioGRID) [PMID 29568061, 34079125]; TIMM8B (IntAct/BioGRID) [PMID 29568061]; TIMMDC1 (BioGRID) [PMID 34079125]; TLCD4 (IntAct/BioGRID) [PMID 30021884]; TMBIM4 (IntAct/BioGRID) [PMID 17353931].
COX4I1 interacts with TMEM11 (IntAct) [PMID 21274005]; TMEM126A (BioGRID) [PMID 34079125]; TMEM165 (BioGRID) [PMID 34079125]; TMEM38B (BioGRID) [PMID 33961781]; TMEM70 (BioGRID) [PMID 32877691]; TMOD3 (IntAct/BioGRID) [PMID 29568061]; TNFRSF10A (IntAct/BioGRID) [PMID 30833792]; TOMM22 (BioGRID) [PMID 31536960]; TOMM40 (BioGRID) [PMID 31536960]; TOMM5 (BioGRID) [PMID 31536960]; TOMM70 (IntAct/BioGRID) [PMID 29568061, 34079125]; TP53BP1 (IntAct/BioGRID) [PMID 29568061]; TPGS1 (IntAct/BioGRID) [PMID 29568061]; TPM1 (IntAct/BioGRID) [PMID 26344197, 29568061]; TPM2 (BioGRID) [PMID 26344197]; TPM3 (BioGRID) [PMID 26344197]; TPM4 (IntAct/BioGRID) [PMID 26344197, 29568061]; TRAP1 (BioGRID) [PMID 34079125]; TRIAP1 (IntAct/BioGRID) [PMID 29568061]; TRIM55 (BioGRID) [PMID 31391242]; TRIM63 (BioGRID) [PMID 31391242]; TRIM67 (BioGRID) [PMID 36215168]; TRMT61B (IntAct/BioGRID) [PMID 29568061]; TRUB2 (BioGRID) [PMID 32877691]; TSFM (BioGRID) [PMID 32877691].
COX4I1 interacts with TTC19 (IntAct/BioGRID) [PMID 29568061, 34079125]; TUBG1 (IntAct/BioGRID) [PMID 26496610]; TUFM (BioGRID) [PMID 32877691]; UBAC2 (BioGRID) [PMID 34079125]; UBE2O (IntAct/BioGRID) [PMID 30021884]; UBE2Q1 (BioGRID) [PMID 33961781]; UBQLN1 (IntAct) [PMID 32814053]; UBR4 (BioGRID) [PMID 34079125]; UNC93B1 (IntAct/BioGRID) [PMID 30833792]; UQCRB (BioGRID) [PMID 26344197, 33961781]; UQCRC1 (IntAct/BioGRID) [PMID 29568061, 31536960, 33961781]; UQCRC2 (IntAct/BioGRID) [PMID 26344197, 29568061, 31536960, 33961781]; UQCRFS1 (IntAct/BioGRID) [PMID 29568061, 34079125]; UQCRH (BioGRID) [PMID 33961781]; UQCRQ (BioGRID) [PMID 31536960, 33961781]; VAPA (BioGRID) [PMID 26344197]; VAPB (BioGRID) [PMID 26344197]; VARS2 (BioGRID) [PMID 34079125]; VCP (BioGRID) [PMID 29540532, 31536960]; VDAC1 (IntAct/BioGRID) [PMID 26344197, 29128334]; VDAC2 (BioGRID) [PMID 26344197, 31536960]; VDAC3 (BioGRID) [PMID 26344197, 31536960]; VIRMA (BioGRID) [PMID 29507755]; VWA8 (BioGRID) [PMID 34079125]; YME1L1 (IntAct/BioGRID) [PMID 29568061, 31617661, 34079125].
COX4I1 interacts with ZCCHC8 (BioGRID) [PMID 34079125]; ZNF782 (BioGRID) [PMID 31536960]; ZRANB1 (BioGRID) [PMID 35944360].
COX4I1 is affected by copper cation (IntAct) [PMID 14681455, 30030361, 30030519]; heme (IntAct) [PMID 14681455, 30030361, 30030519].
COX4I1 is in a complex with CMC1 (CORUM) [PMID 23260140]; COA1 (CORUM) [PMID 23260140]; COA3 (CORUM) [PMID 23260140]; COX14 (CORUM) [PMID 23260140]; COX15 (CORUM) [PMID 23260140]; COX16 (CORUM) [PMID 23260140]; COX5A (IntAct/CORUM) [PMID 14681455, 23260140, 30030361, 30030519]; COX5B (IntAct) [PMID 14681455, 30030361, 30030519]; COX6A1 (IntAct) [PMID 14681455, 30030361, 30030519]; COX6B1 (IntAct) [PMID 14681455, 30030361, 30030519]; COX6C (IntAct/CORUM) [PMID 14681455, 23260140, 30030361, 30030519]; COX7A2 (IntAct) [PMID 14681455, 30030361, 30030519]; COX7B (IntAct) [PMID 14681455, 30030361, 30030519]; COX7C (IntAct) [PMID 14681455, 30030361, 30030519]; COX8A (IntAct) [PMID 14681455, 30030361, 30030519]; MT-CO1 (IntAct/CORUM) [PMID 14681455, 23260140, 30030361, 30030519]; MT-CO2 (IntAct/CORUM) [PMID 14681455, 23260140, 30030361, 30030519]; MT-CO3 (IntAct/CORUM) [PMID 14681455, 23260140, 30030361, 30030519]; NDUFA4 (IntAct) [PMID 14681455, 30030361, 30030519]; SURF1 (CORUM) [PMID 23260140]; TIMM21 (CORUM) [PMID 23260140].